Organism: Drosophila melanogaster
Source: FlyEnrichr library GO Biological Process GeneRIF
Set type: genes linked to the term through PubMed papers that mention both

Genes (20):
192347, AMPKalpha, ban, Cdk1, Chro, Clamp, CTCF, CycE, dap, Dcr-1, Dref, Marcal1, Mcm10, p115, Rab11, sd, spn-A, spn-B, Su(var)205, yki

Gene set: regulation of DNA replication (GO:0006275)
